terminal osseous dysplasia
Homo sapiens, DISEASES (Jensen lab), knowledge channel; confidence from 1 to 5

A syndrome characterized by skeletal dysplasia of the limbs, pigmentary defects of the skin, and recurrent digital fibroma during infancy that has material basis in heterozygous mutation in the FLNA gene on chromosome Xq28.

Identifier: DOID:0112149
Synonyms: digital osseous dysplasia with facial pigmentary defects and multiple frenula; ODPD; ODPF; ODPF syndrome; terminal osseous dysplasia and pigmentary defects; terminal osseous dysplasia-pigmentary defects syndrome
Parent terms: is a X-linked monogenic disease; is a autosomal dominant disease; is a pigmentation disease; is a syndrome; is a osteochondrodysplasia; is a Congenital Foot Deformities; is a Congenital Hand Deformities

Genes annotated directly (1):
- FLNA (filamin A): confidence 5, MedlinePlus
